Rhinovirus B 3D
Homo sapiens, Enrichr library Virus-Host PPI P-HIPSTer 2020

Set type: human proteins that interact, or are predicted to interact, with a virus or viral protein
Resource: http://phipster.org/

Genes (36):
TP53, CUL1, EGFR, CDK2, EZR, ALB, RAD23B, HSPA4, ESR1, CUL3, YWHAQ, ACTN4, POU2F1, MSN, CD8A, BAG3, TAP2, ELAVL1, SKP1, BRCA1, STAT3, GRB2, CSNK2A1, CTNNB1, PLS3,
GSK3B, CAND1, ACTN1, NPM1, TERF2, UBC, APP, ATM, HBM, KDM1A, SUMO2
